GDP binding
Arabidopsis thaliana, Gene Ontology annotations

Binding to GDP, guanosine 5'-diphosphate.

Identifier: GO:0019003
Parent terms: is a guanyl ribonucleotide binding; is a anion binding
Aspect: molecular function
Evidence codes: IDA direct assay; IEA electronic annotation

Genes annotated directly (4):
- AT1G72660 (P-loop containing nucleoside triphosphate hydrolases superfamily protein): enables, IDA PMID:19460440; IEA
- AT4G39520 (GTP-binding protein-like protein): enables, IDA PMID:19460440; IEA
- DRG1 (developmentally regulated G-protein 1): enables, IDA PMID:19460440; IEA
- RAC3 (RAC-like 3): enables, IDA PMID:27789389
